glycerol-3-phosphate dehydrogenase [NAD(P)+] activity
Arabidopsis thaliana, Gene Ontology annotations

Catalysis of the reaction: sn-glycerol 3-phosphate + NAD(P)+ = glycerone phosphate + NAD(P)H + H+.

Identifier: GO:0047952
Synonyms: glycerol phosphate dehydrogenase (nicotinamide adenine dinucleotide (phosphate)) activity; glycerol-3-phosphate dehydrogenase (NAD(P)+) activity
Parent terms: is a oxidoreductase activity, acting on the CH-OH group of donors, NAD or NADP as acceptor
Child terms with annotated genes: glycerol-3-phosphate dehydrogenase (NAD+) activity (4)
Aspect: molecular function
Evidence codes: IBA biological aspect of ancestor

Genes annotated directly: enables, IBA (4):
AT3G07690, GLY1, GPDHC1, GPDHp
